Gene list: 6-Hydroxymelatonin (HMDB04081)
Species: Homo sapiens
Database: Enrichr library HMDB Metabolites
Set type: enzymes and proteins linked to a metabolite
Resource: http://www.hmdb.ca/downloads

Genes (23):
- CYP1A2 (cytochrome P450 family 1 subfamily A member 2)
- CYP2E1 (cytochrome P450 family 2 subfamily E member 1)
- CYP2J2 (cytochrome P450 family 2 subfamily J member 2)
- CYP2C8 (cytochrome P450 family 2 subfamily C member 8)
- CYP1B1 (cytochrome P450 family 1 subfamily B member 1)
- CYP2A13 (cytochrome P450 family 2 subfamily A member 13)
- CYP4Z1 (cytochrome P450 family 4 subfamily Z member 1)
- CYP1A1 (cytochrome P450 family 1 subfamily A member 1)
- CYP2C9 (cytochrome P450 family 2 subfamily C member 9)
- CYP3A7 (cytochrome P450 family 3 subfamily A member 7)
- CYP3A4 (cytochrome P450 family 3 subfamily A member 4)
- CYP2A7 (cytochrome P450 family 2 subfamily A member 7)
- CYP2C19 (cytochrome P450 family 2 subfamily C member 19)
- CYP4X1 (cytochrome P450 family 4 subfamily X member 1)
- CYP19A1 (cytochrome P450 family 19 subfamily A member 1)
- CYP2A6 (cytochrome P450 family 2 subfamily A member 6)
- CYP2B6 (cytochrome P450 family 2 subfamily B member 6)
- CYP3A5 (cytochrome P450 family 3 subfamily A member 5)
- CYP2F1 (cytochrome P450 family 2 subfamily F member 1)
- CYP3A43 (cytochrome P450 family 3 subfamily A member 43)
- CYP4B1 (cytochrome P450 family 4 subfamily B member 1)
- CYP2D6 (cytochrome P450 family 2 subfamily D member 6 (gene/pseudogene))
- CYP2S1 (cytochrome P450 family 2 subfamily S member 1)
